frontotemporal dementia and/or amyotrophic lateral sclerosis 4
Homo sapiens, Alliance of Genome Resources disease annotations

An amyotrophic lateral sclerosis that has material basis in mutation in the TBK1 gene on chromosome 12q14.

Identifier: DOID:0110069
Synonyms: FTDALS4
Parent terms: is a genetic disease; is a Frontotemporal Dementia and/or Amyotrophic Lateral Sclerosis
Evidence codes: IAGP association of genotype and phenotype

Associated genes (1):
- TBK1 (TANK binding kinase 1): implicated, IAGP
